microRNA set: AW549877
Species: Mus musculus
Database: miEAA, miRTarBase mature

microRNAs (9):
mmu-miR-142a-3p, mmu-miR-24-3p, mmu-miR-26a-5p, mmu-miR-340-3p, mmu-miR-362-5p, mmu-miR-380-3p, mmu-miR-425-5p, mmu-miR-451a, mmu-miR-9-5p
